neuroblastoma
Homo sapiens, Harmonizome dataset OMIM Gene-Disease Associations

A neuroblastic tumor characterized by the presence of neuroblastic cells, the absence of ganglion cells, and the absence of a prominent Schwannian stroma formation.. A common neoplasm of early childhood arising from neural crest cells in the sympathetic nervous system, and characterized by diverse clinical behavior, ranging from spontaneous remission to rapid metastatic progression and death. This tumor is the most common intraabdominal malignancy of childhood, but it may also arise from thorax, neck, or rarely occur in the central nervous system. Histologic features include uniform round cells with hyperchromatic nuclei arranged in nests and separated by fibrovascular septa. Neuroblastomas may be associated with the opsoclonus-myoclonus syndrome. (From DeVita et al., Cancer: Principles and Practice of Oncology, 5th ed, pp2099-2101; Curr Opin Oncol 1998 Jan;10(1):43-51)|A common neoplasm of early childhood arising from neural crest cells in the sympathetic nervous system, and characterized by diverse clinical behavior, ranging from spontaneous remission to rapid metastatic progression and death. This tumor is the most common intraabdominal malignancy of childhood, but it may also arise from thorax, neck, or rarely occur in the central nervous system. Histologic features include uniform round cells with hyperchromatic nuclei arranged in nests and separated by fibrovascular septa. Neuroblastomas may be associated with the opsoclonus-myoclonus syndrome (MeSH). (Experimental Factor Ontology, EFO_0000621)

Link: http://www.omim.org/entry/256700
Set type: phenotype
Association: gene-phenotype associations by literature evidence for phenotype-causing gene mutations
Measurement: association by literature curation

Genes (1):
- NME1 (NME/NM23 nucleoside diphosphate kinase 1)
